# mulibrey nanism

Organism: Mus musculus
Source: Rat Genome Database disease ontology annotations
Evidence codes: IAGP association of genotype and phenotype; ISO sequence orthology

A syndrome that is characterized by global growth retardation of the muscle, liver, brain and eyes as well as constrictive pericarditis and has material basis in mutations in the TRIM37 gene.

Genes annotated directly (3):
- Trim37 (tripartite motif-containing 37): IAGP from MouseDO; ISO from OMIM; ISO from ClinVar PMID:10888877; 1 more
- Pnpla7 (patatin-like phospholipase domain containing 7): ISO from ClinVar
- Trpm3 (transient receptor potential cation channel, subfamily M, member 3): ISO from ClinVar PMID:25741868

Identifier: DOID:0050436
Synonyms: MUL; mulibrey growth disorder; mulibrey nanism syndrome; muscle liver brain eye nanism; Perheentupa syndrome; pericardial constriction and growth failure
Parent terms: is a autosomal recessive disease; is a syndrome; is a Dwarfism
